congenital disorder of glycosylation type 1E
Homo sapiens, GenCC gene-disease validity submissions

Identifier: MONDO:0012123

Genes (1):
- DPM1 (dolichyl-phosphate mannosyltransferase subunit 1, catalytic): definitive (autosomal recessive, ClinGen) PMID:10642597 PMID:10642602; moderate (autosomal recessive, Illumina) PMID:10642597 PMID:10642602; strong (autosomal recessive, Labcorp Genetics (formerly Invitae)) PMID:10642597 PMID:10642602; supportive (autosomal recessive, Orphanet) PMID:20301507; 2 more
